# TRIM32 (tripartite motif containing 32)

Organism: Homo sapiens
Source: RegNetwork

Targets (6):
ABI2, ATXN1, PDE9A, TRIM32, UBQLN1, UBQLN4
